Organism: Homo sapiens
Source: miEAA, miRBase Seed family mature

microRNAs (4):
- hsa-miR-26b-5p
- hsa-miR-4465
- hsa-miR-26a-5p
- hsa-miR-1297

microRNA set: UCAAGUA
